ALOX12B (Homo sapiens): relations recorded in MSigDB transcription factor motif sets

ALOX12B has its expression controlled by EBF2; ETS2; MAZ; MYB; OR5I1.